microRNA set: Tcirg1
Species: Mus musculus
Database: miEAA, NPInter mature

microRNAs (3):
mmu-miR-6240 mmu-miR-665-3p mmu-miR-1907
